Organism: Homo sapiens
Source: Harmonizome dataset GeneRIF Biological Term Annotations
Set type: biological term
Association: gene-biological term associations from literature-supported statements describing functions of genes
Measurement: association by literature curation

Genes (11):
- CAV1 (caveolin 1)
- CDKN1A (cyclin dependent kinase inhibitor 1A)
- CYP19A1 (cytochrome P450 family 19 subfamily A member 1)
- ENG (endoglin)
- FGF2 (fibroblast growth factor 2)
- LEP (leptin)
- OXTR (oxytocin receptor)
- PDGFA (platelet derived growth factor subunit A)
- SHBG (sex hormone binding globulin)
- TERT (telomerase reverse transcriptase)
- VEGFA (vascular endothelial growth factor A)

Gene list: myomas
